# cdh6

Organism: Homo sapiens
Source: Harmonizome dataset GeneRIF Biological Term Annotations
Set type: biological term
Association: gene-biological term associations from literature-supported statements describing functions of genes
Measurement: association by literature curation

cadherin 6, type 2, K-cadherin (fetal kidney). This gene encodes a member of the cadherin superfamily. Cadherins are membrane glycoproteins that mediate homophilic cell-cell adhesion and play critical roles in cell differentiation and morphogenesis. The encoded protein is a type II cadherin and may play a role in kidney development as well as endometrium and placenta formation. Decreased expression of this gene may be associated with tumor growth and metastasis. [provided by RefSeq, May 2011] (NCBI Entrez Gene Database, 1004)

Genes (8):
CDH6 CIITA CXCL12 GARS1 GATA2 IRF8 MAPK1 RUNX2
